Organism: Homo sapiens
Source: DisGeNET, all sources
Class: Pathologic Function

Score 0.3 or more (8):
- IL1B (interleukin 1 beta)
- CSF2 (colony stimulating factor 2)
- CSF3 (colony stimulating factor 3)
- IL1RN (interleukin 1 receptor antagonist)
- IL10 (interleukin 10)
- MTHFR (methylenetetrahydrofolate reductase)
- TFF3 (trefoil factor 3)
- TGFA (transforming growth factor alpha)

Score 0.1 to 0.3 (7):
ELANE, MKI67, MUC2, MUC4, NOS2, PCNA, ULK1

Score below 0.1, mostly text-mined (3):
- NFKB1 (nuclear factor kappa B subunit 1)
- PTGS2 (prostaglandin-endoperoxide synthase 2)
- RSPO1 (R-spondin 1)

Disease: Inflammatory disease of mucous membrane
UMLS: C0333355
